Baller-Gerold syndrome
Rattus norvegicus, Rat Genome Database disease ontology annotations

A synostosis characterized by coronal craniosynostosis, short stature, and aplasia or hypoplasia of the radial bone.

Identifier: DOID:0050654
Synonyms: BGS; craniosynostosis-radial aplasia syndrome; craniosynostosis with radial defects
Parent terms: is a syndrome; is a craniosynostosis
Evidence codes: ISO sequence orthology; ISS sequence or structural similarity

Genes annotated directly (1):
- Recql4 (RecQ like helicase 4): ISO from CTD; ISO from OMIM; ISO from ClinVar PMID:10319867; 1 more
